aflatoxin G1
Homo sapiens, Harmonizome dataset CTD Gene-Chemical Interactions

A coumarin that has formula C17H12O7. (Chemical Entities of Biological Interest Ontology, CHEBI_80706)

Link: http://ctdbase.org/detail.go?type=chem&acc=C027955
Set type: chemical
Association: gene-chemical associations by manual literature curation
Measurement: association by literature curation

Genes (19):
TP53 NR1I2 IL12B IL10 ATR TNF CYP3A5 CYP1A2 PARP1 ATM TLR2 CHEK2 CYP3A4 CASP3 TAP1 PSMB9 BRCA1 H2AX CYP2A13
